Organism: Rattus norvegicus
Source: Rat Genome Database Pathway Ontology annotations
Evidence codes: ISO sequence orthology

Genes annotated directly: ISO from SMPDB (30):
Echs1, Mccc1, Hmgcl, Acadm, Hibch, Auh, Ivd, Aldh6a1, Hibadh, Acads, Oxct1, Acaa2, Mccc2, Bckdhb, Hmgcs2, Bcat1, Pccb, Hsd17b10, Acadsb, Acat1, Mcee, Mmut, Dbt, Aox1, Abat,
Bckdha, Aldh2, Pcca, Acad8, Dld

Pathway: 3-hydroxy-3-methylglutaryl-CoA lyase deficiency pathway
A rare autosomal condition resulting from alterations in several metabolic pathways and due to defects in the HMGCL gene.
Identifier: PW:0002323
Parent terms: is a inborn error of amino acid metabolism pathway
